# Bilateral hydronephrosis

Organism: Homo sapiens
Source: DisGeNET, all sources
Class: Disease or Syndrome

Score 0.1 to 0.3 (3):
- FRAS1 (Fraser extracellular matrix complex subunit 1)
- DYNLT2B (dynein light chain Tctex-type 2B)
- FREM2 (FRAS1 related extracellular matrix 2)

Score below 0.1, mostly text-mined (3):
- NFE2L2 (NFE2 like bZIP transcription factor 2)
- KEAP1 (kelch like ECH associated protein 1)
- EXOC5 (exocyst complex component 5)

UMLS: C0521622
